replicative lifespan: increased (Rotundic acid)
Saccharomyces cerevisiae S288C, Saccharomyces Genome Database phenotype annotations

Parent terms: is a replicative lifespan: increased

Genes whose perturbation gives this phenotype (1):
- PTP1 (tyrosine protein phosphatase PTP1): null, heterozygous diploid, significantly extended replicative lifespan in the heterozygous diploid relative to the wt diploid PMID:39872740
